# vein smooth muscle contraction

Organism: Homo sapiens
Source: Gene Ontology annotations
Aspect: biological process
Evidence codes: IBA biological aspect of ancestor; IDA direct assay; IMP mutant phenotype

A process in which force is generated within smooth muscle tissue, resulting in a change in muscle geometry. This process occurs in the vein. Force generation involves a chemo-mechanical energy conversion step that is carried out by the actin/myosin complex activity, which generates force through ATP hydrolysis. The vein is a vessel carrying blood away from the capillary beds.

Genes annotated directly (4):
- EDN1 (endothelin 1): involved in, IDA PMID:9422810; IBA
- EDN2 (endothelin 2): involved in, IDA PMID:8982507; IDA PMID:9422810; IBA
- EDN3 (endothelin 3): involved in, IDA PMID:8982507; IBA
- EDNRB (endothelin receptor type B): involved in, IMP PMID:8982507

Identifier: GO:0014826
Parent terms: is a phasic smooth muscle contraction; is a vascular associated smooth muscle contraction
